Organism: Caenorhabditis elegans
Source: WormEnrichr library GO Molecular Function 2018
Set type: genes annotated to a Gene Ontology molecular function

Genes (10):
- acr-12 (AcetylCholine Receptor)
- acr-16 (Acetylcholine receptor subunit alpha-type acr-16)
- acr-2 (Acetylcholine receptor subunit beta-type acr-2)
- acr-3 (Acetylcholine receptor subunit beta-type acr-3)
- eat-2 (Neuronal acetylcholine receptor subunit eat-2)
- exp-1 (Gamma-aminobutyric acid receptor exp-1)
- lev-1 (Acetylcholine receptor subunit beta-type lev-1)
- unc-29 (Acetylcholine receptor subunit beta-type unc-29)
- unc-38 (Acetylcholine receptor subunit alpha-type unc-38)
- unc-63 (Acetylcholine receptor subunit alpha-type unc-63)

Gene set: excitatory extracellular ligand-gated ion channel activity (GO:0005231)
